# Klf13

Organism: Mus musculus
Source: miEAA, miRTarBase mature

microRNAs (4):
mmu-miR-124-3p, mmu-miR-125b-5p, mmu-miR-26a-5p, mmu-miR-3474
